Organism: Homo sapiens
Source: Harmonizome dataset Pathway Commons Protein-Protein Interactions
Set type: interacting protein
Association: protein-protein associations from low-throughput or high-throughput protein-protein interaction data
Measurement: association by data aggregation

Genes (1227):
PA2G4 DECR1 MRPS27 KHDRBS3 CEP170 MDN1 TUFM ANXA2 EIF3G YY1 PPP2R1A UBL4A SRRM2 SRSF6 EIF4B YTHDF3 POGZ GAPVD1 TRIM29 ARFGEF2 SRPRA ESF1 RFC5 HSPA1B STAB1
TSG101 FN1 SNUPN CPSF1 QARS NSUN5 YWHAB GTPBP1 SMARCB1 PPM1D MORF4L2 UBE2M NUP155 SNX12 AKAP8 CHD1L PRP4K DRG1 FASN TAF15 NFKB2 NCAPG DOCK2 DDX3X EXOC1
RFC1 GRB2 AUH YEATS4 NCOR2 APEX1 VRK1 MAGED2 PUM1 TRUB1 PSMD1 DMAP1 KARS1 LRRC1 BAIAP2 MED27 UCHL5 MYO15B CKAP5 ARHGEF2 PRPF19 SYMPK VPS33B EPB41L2 DDX19B
RXRB H1-3 PICALM VIM SRSF9 CRTC3 PLEKHA7 SRSF5 EXOC3 ARFIP1 CDK17 WDR18 GNAS DEPDC7 HNRNPA0 ASCC3 HAUS7 LRRC59 SPEN TP53BP2 TRA2B SNRPD2 TUBG1 GARRE1 TIAL1
KIFBP P4HB DAZAP1 PRMT1 UBE2S MATR3 EHMT1 TAOK1 SIN3A RTKN NF1 IGF2BP2 MORF4L1 ARRB1 HNRNPC NOA1 NOP53 ACTL6A SH3RF3 U2SURP BTAF1 COBLL1 YBX1 ACTB DUS3L
FERMT1 CLPB RFX5 TUBGCP3 H1-5 RALGPS2 RPL26L1 HLTF RPL12 RPL5 RAD50 SRRT HNRNPH1 CSTF1 PIK3C2A HSP90AA1 GULP1 ACTR2 UBE2N SUPT16H PBXIP1 USP24 KCTD12 ARAP1 ATRX
RUVBL2 SF3B4 THRAP3 TOP1 MTREX TTK SRSF4 CCT7 BLM PURA TUBB4B HSP90B1 MAP2K7 DSP MICU1 IPO5 ARID1A RPS4X PIK3R4 GAPDH SMCHD1 GTF3C5 PRPF3 ANAPC1 SOX15
PSTPIP2 TRMT61A DDX39A FAM120A MED17 HSPD1 RAD21 EEF1E1 FHOD1 DHX8 ALDH3A2 MRPS31 CDK3 ME2 CDC5L HIRA HADHB TJP2 RBM3 RBM17 DDX18 EXOSC5 VIPAS39 BRD7 RPL27A
USP54 PES1 PARVB XRCC6 DNAJA1 XPO6 AURKA ETV6 PAK4 AP1B1 NCAPH WDR5 COLGALT1 CHD8 MRPS7 MLKL TRAP1 DDX6 BRD2 TARDBP CNOT12 BYSL DKC1 DDX55 KIF4A
CTNND1 IPO9 SEC23A GSDME HNRNPA2B1 MAP7 USP7 RPS18 EIF2S1 SMURF2 RPL36 KLC4 AFG2A SORBS2 RBM42 SRSF2 CCDC124 DCTN1 NRG1 PPP2R1B U2AF1 H1-4 SREK1 RPS26 EIF2S2
RPN1 CWF19L1 VASP TAF5L DDX46 CALD1 RALY PSMD13 ARF5 PBRM1 PRKAG1 PECR TWF1 SSBP1 PEG3 HMGB2 CAPG MBD3 CDKN2AIP KMT2D LYZ RPL7A MYBBP1A MRPS14 CBL
RPS7 UBE2Q1 LARP1 RPS13 EIF5B ADNP TLN1 CNOT3 RPS3A DTYMK CCT8 MAPK6 PABPC1 EXOSC10 GMPS DDX47 SF3B1 YBX3 HUWE1 EIF3M MAD1L1 PAK1 HNRNPA3 NPM1 SMC2
HNRNPF RARS2 VPS33A PARP1 DDX21 CLASP1 CNOT10 PI4KB CDC23 MRPS18C MED16 MRPS34 XRCC1 SNW1 RNF130 TSC2 ITPK1 HDAC5 ASPH NCAPD2 AGAP3 SHROOM3 SSB HNRNPD REEP4
RBM15 ANXA7 AURKB FBL SMC1A CHTF18 AP3B1 PNN DOCK11 FOS KLC2 PTBP1 TIA1 MAGEE2 NONO COPG1 KIF11 YLPM1 CDK18 EMG1 IRS4 TSLIG3A ILK NPLOC4 HNRNPM
NAT10 ZBTB7C PKP3 GRWD1 HPSE UBN1 RBM39 NXF1 TLN2 PSMC6 POLDIP3 PSMD3 RPS6KA4 NCOR1 EIF4A1 POLR3A AHNAK CSNK2B EIF2B4 RBBP5 ACOT9 PRCC HSPA6 ERCC1 SMC3
HNRNPA1 BZW1 NUP107 CHEK1 DARS1 RCOR1 HS2ST1 DDX23 SF3A3 GNA14 GSPT1 SRP9 DDX19A EXOC5 EDC3 HNRNPDL TRIM28 DENND4A PDF LMO7 SNRPE RECQL5 S100A10 LAD1 LIMA1
CLINT1 RICTOR LRPPRC UBC PAXIP1 TFPI STAG1 THAP1 RPL3 ERI1 HARS2 CWC15 RPS12 PSMC1 CDC20 RNF17 CDK16 LUC7L2 RBMX HDAC2 RPS9 TCP1 BAD XPO5 PNPLA6
RPL4 SHOC2 KIF1C SUB1 FANCD2 SMARCA2 RPL17 RASAL2 IMP3 NELFCD GTF2E1 LONP1 JUN PRKDC TARS2 CSTF3 PUS1 TRMT6 PLRG1 NOC4L PDLIM7 THOC2 NRF1 DOCK1 SRGAP2
EIF2D SPATS2L CAPRIN1 RPS23 CIRBP RPS11 GTPBP4 SMC4 MARK3 NAV1 HGS KNL1 SORBS1 YWHAH EEFSEC DNM2 EIF3E LSM3 POLD1 TNFAIP2 SNRPC ERAL1 SHMT2 EPB41L3 RANGAP1
LIMS1 NBN PLOD1 SERBP1 FKBP3 MRPL11 RPS28 SUPT4H1 C19orf53 TUBB3 GTPBP10 RING1 CCT6A MCM3 NR2F6 HSPA9 MTHFD1L KIAA1671 PPP1CA TPX2 DOCK5 INTS6 SMU1 RPS14 PCBP2
TNPO1 PLK1 DBR1 SNRNP70 MAP2K2 EIF4G2 THUMPD1 SMN2 PPM1H HSPA5 TUBB1 PRPF4 ARHGEF1 BZW2 RPL38 PPP1R10 PIK3R1 RAB11FIP1 GPS2 LIG3 SNRPD1 DHX38 PSMC3 EPPK1 RPL35
ZC3H4 NUDT21 YWHAZ ARGLU1 EIF4H EXOC4 LDLRAP1 RPP38 SNRNP200 MYH9 DENND4C TSLIG2 RANBP2 ADD3 MRPS9 MOGS PLEKHA5 R3HDM2 RUVBL1 DIAPH3 PIP4K2A ORC2 POLR2H CPNE3 CSDE1
HMGB1 A1CF MAP2K3 RBM4 GRIP1 KANSL1 CCT5 TRIP12 KHDRBS1 ALKBH5 POLR2C R3HDM1 HEXIM1 SEC23B LUZP1 AQR RPLP0 MRPS28 TFAM CPSF7 TUBGCP4 TDRD5 PSMD11 CDC42EP1 NSF
PKN2 GTF3C3 KPNA2 SUGT1 PPIG UPF1 PARP4 EML4 EPS8L2 PSMC4 RPL8 NDC80 SETX PABPN1 CHERP APBB1IP SRP68 EIF3K YWHAE DIDO1 DYNC1LI1 ACIN1 TPD52L1 EXOC2 TSLIG3B
TPR ZFP36L2 DYNC1H1 MPP2 CELF1 NELFE ATP5F1C PEG10 KPNB1 EIF4E DDB1 DNAJC9 SDAD1 GIGYF2 MAP4K4 STAG2 NADK AIMP1 ARF4 METTL1 G3BP1 RPP30 GEMIN6 RIF1 USO1
DMTN DDX39B CNOT1 SHKBP1 CCT2 MRPS23 SIPA1L3 INTS3 INTS2 SCAF8 TTC28 KIAA0930 CAVIN1 HARS1 WNK1 DDX5 GEMIN4 ZC3HC1 NME2 WIZ COPS5 HSD17B4 IK ABL1 SF3A2
WRNIP1 POLR1A CCT3 RPL23 H1-10 ACTR1A ROCK2 MVP DHRS2 CDC27 MTMR12 COPA EXOSC4 ALYREF DECR2 SSUH2 MGME1 KPNA1 NCKIPSD CHD3 DDX3Y RACGAP1 RBM19 ASF1A RNF2
SCRIB INTS10 SPTAN1 PTBP2 NUP153 PLCG1 SMARCA5 ANXA11 CLASP2 GTF3C2 IGF2BP3 LSM6 DHX15 SMARCE1 TUBGCP2 SYNE1 HTATSF1 ZNF326 PKP2 SNRPA1 USP8 EBNA1BP2 PGD EHD4 EHHADH
ANLN RPS6 HSPA8 ATIC RBM27 DIS3 PARVA TANC2 RSL1D1 PCF11 MRM1 INTS1 MTHFD1 UPF2 FANCI MARCKS EIF4A2 EIF2B2 YTHDF2 BRAF U2AF2 XRN2 RPS19 ETF1 LUC7L3
SMARCD1 H4C6 RPL13 RPS24 POLR3E SH3PXD2A FAF1 EIF3F RBM10 BCL7C BRD4 FMR1 GAR1 METTL13 SRSF1 CARD10 PRPF6 PLOD3 PSMD12 AMPD2 POLR2E SNRPB2 CDC16 FIP1L1 COL17A1
MSH2 EIF3D LRWD1 SRSF3 ABCF3 RPL19 RRP12 SMARCC1 NARS1 LSM7 AP2A1 TAF9 SFI1 MED12 TCEA1 PRRC2A DIAPH1 RTCB TUBA1C ORC3 RFC4 PCBP1 PARP8 WAPL SRP54
DNAH1 H1-2 COPB1 PSMC2 SF3B3 NUSAP1 SCYL2 TRRAP G3BP2 FARP1 VPS36 POLR2J HDAC1 IFI16 ATAD3A RECQL TBC1D22A SYNCRIP PRRC2C MTDH NME1 THOC1 KIF21A TFB2M BRD8
EFTUD2 LSM1 GTF2E2 RPL21 ZCCHC8 NOP9 HNRNPUL2 GTF2I PHLDB2 RBBP4 HIC2 POLRMT SQSTM1 RTCA RIOK1 USP48 CAPZA1 ADD1 CCT4 MAP2K1 ZNF638 CRTC2 EDC4 VARS2 CPSF4
SLIRP EEF1A1 HDAC7 TMPO SFPQ SRP72 HDLBP SEC24C COPS6 RPL36A NOP56 DNAJC13 SCAF4 CDK9 PTCD3 SNRPA VPS51 KSR1 RPS2 EIF3B BUD23 NMT1 ELAVL1 CLP1 CDC25C
ILF2 PACSIN1 TUBA3E LSM14B TBL2 POLR3D RPS29 CEP170B PFKP PCNT LARS1 USP10 LRRC40 MRPS12 DENR EXOSC6 FUBP1 AIMP2 HEXIM2 POP5 MPHOSPH10 FYTTD1 BLTP3B PELP1 KDM1A
AFG2B RTRAF INTS13 TRIM25 CNP PPP2R5D GTF2B MRE11 ERCC3 NAA38 SACK1B NFATC2IP SRSF11 TRIM21 DAP3 DDX42 INTS12 TSN RBBP7 RPS25 TUBA4A ENAH PELO FUS MARCKSL1
LAS1L GNB3 TBC1D4 ATM TRMT112 POLR3C PSMC5 NUDC MED4 ANAPC7 UHRF1 RBM7 HSDL2 RAD18 RPS6KB2 MTA3 EIF4E2 SART1 RBM45 MTA2 RPS17 EXOC7 FASTKD2 GTF2F2 PWP1
C1QBP PRPF8 PRKCI GUF1 PLEC STK3 RFX1 TUBB BUB3 WDR33 SF3B2 ZNF787 INTS8 DOCK8 DNM1L CYFIP2 GIGYF1 EIF3L RPS4Y1 IPO7 GCN1 MELK ECT2 ZRANB2 TRIP13
FUBP3 PPFIBP1 PFKM HNRNPLL RARS1 SPTBN1 HSPA12A CPSF2 GOLGB1 GTF2H1 RNF32-DT HNRNPL EIF3C SUPT5H NOB1 RPS8 NACC1 BCAS2 DDX17 RPL22 TRMT2A ANAPC2 TMOD3 HNRNPR MRPS18B
RFC3 CDC73 SNAPC4 HNRNPU TBC1D1 LUC7L DCTN2 RBM12 EIF2B3 SEPTIN9 HNRNPAB TOX4 RNMT BRCA1 KIF27 PSPC1 OLA1 HDAC4 NSUN2 DPY30 YWHAG STK24 MAP4 MAP2K4 EIF3A
LMNA GTF3C1 POLR2D GPKOW ARCN1 SH3RF1 POLR1G MARK2 HIP1R SNRNP40 ABLIM1 MED12L API5 STAT3 MLH1 LRRC47 MED1 PDCD6IP TAF12 ELP1 ZC3H15 ESR1 NCKAP1 PUF60 NUF2
CPSF3 RPS15A SEPTIN7 SUPV3L1 MACF1 PPFIA1 HBS1L POP1 SEH1L PFKFB2 CTNNA1 CPSF6 ZC3HAV1 RBM26 TMEM109 PUS7 SGPL1 RPL23A LARP4 RPS27 CDK12 EWSR1 HKDC1 EPRS1 PSMD2
CHCHD1 STAM SLC1A3 TP53 USP39 NR2C2 ACLY PRMT5 SND1 ABT1 PTPN14 SF3A1 CHD7 SRRM1 NCK1 HNF4A RPL26 TBC1D22B HSP90AB1 BID SUMO1 IMPDH2 SAMD4A PRPF40A TJP1
NR2F2 RPS10 CPT1A PTBP3 BCLAF1 SENP3 FYN HNRNPK GATAD2B PTPN13 H3-3A NUP37 HMGB3 POLR2A CHD4 CSK RAPGEF6 ATR HELLS RFC2 GTF3C4 CYLD RAVER1 TBL1XR1 KHSRP
COPG2 PUM2 RPL24 UNC45A CCAR1 SHC1 BAZ1A CAND1 TRIM32 SMARCC2 KTI12 RBM14 MARK1 GEMIN5 SMARCAD1 HNRNPH3 KIF2C EHD1 BUB1B EIF4A3 RAE1 H1-0 BRIX1 RAF1 NFIC
YWHAQ CSE1L NIPBL GRB7 IARS1 RPS4Y2 POLE SNX2 NARS2 HSPB1 COPB2 FEN1 IRS2 DHX16 RCC1 EIF4G1 CEBPE CDK1 CCDC6 SRP19 NELFA FOXO3 MRPS35 CCNT1 YTHDC2
RPL31 TBC1D5 MCM4 CTTN UMPS POLR1C MAST2 DIMT1 UBA5 UBAP2L NUP93 SEC31B TMEM214 OXSR1 SUPT6H XRCC5 MRPS2 MARS1 EXO1 ELF2 DPF2 IQGAP1 MAP3K2 KIF1B NIBAN2
PRPF31 COPS3 CRYBG1 NUCLEOLIN ERCC6L CAMKK1 MSH6 FXR1 DHX9 TCEAL2 CCNB1 POLR2B SRSF7 CUL1 DDX54 CDC42 DENND1A LDHA MGST1 BABAM1 GATAD2A DYNC1LI2 POP4 STRAP EIF3I
RPS3 BUB1 ABCF1 SAMD4B RAB11FIP2 LSM14A NOLC1 SRPRB PHGDH EIF2S3 SNRPD3 LENG9 SRP14 TSR1 DDX1 ILF3 DDX56 DDX41 SF3B5 IGF2BP1 LSM2 CKAP4 ARAF ATP1A1 EIF3H
TRMT1L MCM5

Gene list: NELFB
negative elongation factor complex member B. NELFB is a subunit of negative elongation factor (NELF), which also includes NELFA (WHSC2; MIM 606026), either NELFC or NELFD (TH1L; MIM 605297), and NELFE (RDBP; MIM 154040). NELF acts with DRB sensitivity-inducing factor (DSIF), a heterodimer of SPT4 (SUPT4H1; MIM 603555) and SPT5 (SUPT5H; MIM 602102), to cause transcriptional pausing of RNA polymerase II (see MIM 180660) (Narita et al., 2003 [PubMed 12612062]).[supplied by OMIM, Mar 2008] (NCBI Entrez Gene Database, 25920)
Link: http://www.ncbi.nlm.nih.gov/gene/25920
